tonsil squamous cell carcinoma
Xenopus tropicalis, Alliance of Genome Resources disease annotations

A tonsil cancer that has material basis in squamous cells.

Identifier: DOID:0050920
Synonyms: tonsillar squamous cell carcinoma
Parent terms: is a pharynx squamous cell carcinoma; is a tonsil cancer
Evidence codes: IEA electronic annotation

Associated genes (1):
- fgfr3 (fibroblast growth factor receptor 3 (achondroplasia, thanatophoric dwarfism)): marker via orthology, IEA based on FGFR3 (Hsa)
